Organism: Homo sapiens
Source: ChEA3 tissue library, upper GI
Content: genes co-expressed with the factor in samples of this tissue

Co-expressed genes (300):
KCNK3, AC060834.2, PCDHB8, RP11-344P13.3, RPS15AP1, PRKN, NKX6-1, SPACA3, ST13P5, MZT2B, MMP21, FSIP1, RP11-73B8.1, PCSK4, DPYSL4, RAB40B, MTND6P3, ARB2A, IL31RA, SLC30A3, AC010733.5, CTD-2651B20.4, GPR137, PARP11, CTD-2561J22.3,
MBL1P, RP11-165H4.2, HTATSF1, EPC1, KASH5, MBTD1, TSHZ1, SOCS1, MALRD1, BRK1, SNORC, FICD, ADCK5, RP1-228P16.1, RP11-319C21.1, RP11-96C23.11, CH507-152C13.4, METTL15P3, FAM171A1, PIGBOS1, TMEM156, KIAA0825, SPDYE4, MAP2K5, FNDC1,
C16orf95, RP11-77G22.2, ZNF579, ABCA10, RPL31P7, RP11-48B14.1, SDF2, ZFRP1, EIF5A2P1, GOLGA8UP, PCMTD1, RPL7AP15, RP11-192C21.1, CTD-2375G15.1, MANBAL, SNU13, PHEX, SLC30A9, ABCA17P, ZDHHC24, CTD-2576F9.1, CLHC1, THAP5P1, EEPD1, CFDP1,
GALNT8, FAM24B, DTX3, MTCO1P25, MIP, RP5-867C24.1, RPL23AP15, PTCHD1, NFIA, RPAIN, SFXN2, KLF2, C1orf87, MYPN, RP11-128B16.5, RP1-191J18.65, KCNH7, RP11-667F9.1, RPS4XP18, AC108059.1, NPFFR2, RPL26P30, DNAJC8, YWHAEP7, CCDC159,
AC004019.10, TMEM98, BOLA2, C2orf69, RP11-560I19.2, AL356053.1, OMD, RP1-272E8.1, SEC31B, PPP1R36, BBS9, PCDHB13, BRIX1, UBTD1, IFFO1, CTB-95D12.1, BICRA, CTD-2014B16.2, NPTX1, PCDH7, SNAI2, TKFC, ZNF564, IGHV3-73, GAS2,
RP11-79D8.2, ZNF25, MKNK1, AC016894.1, RPL5P10, LSMEM2, CD72, PACRG, CASS4, SAV1, ONECUT1, SGF29, TMEM135, PLA2G2A, DNAJC19, NR1I3, RGL1, LUZP2, COPG2, KANSL1, C11orf68, IMPG2, DAND5, ZFX, FANCD2OS,
SSX2B, SGCE, HTR3B, RP3-468K18.5, CYP3A51P, RP11-124D2.7, RP11-15B17.2, CENPQ, NDE1P2, MCF2, RP11-468E2.2, CDC37L1, BPHL, ATP1B2, ERVMER34-1, CD40LG, RP3-466I7.1, PIPOX, ADGRB2, RP4-604A21.1, RTEL1-TNFRSF6B, AC011043.2, AC011841.1, PCDHB6, ULK2,
PPIL3, TIMM10, TRIM71, LRRTM1, PLIN5, KCND2, FOXJ3, GRIA1, RFTN2, CPN2, FASTK, BCHE, DDIT4, C11orf71, BCS1L, SCP2, CBX1, ZNF320, CACUL1, ROMO1, AK4P1, ZFAND2A, ACTMAP, RP11-14C10.2, SNRPD3,
SMIM30, MTND6P22, ZNF555, HSPA7, GATA3, NPM1P27, RPS17P14, FGFR1OP2, LRTM2, FAU, AC093107.7, PLCXD2, TSLIG2, RPSAP69, PHB1P4, GINM1, GALNT9, RP11-35D5.4, DUSP1, CH17-53B9.2, RP11-407N8.4, MRAP2, CRISP1, RP5-1198O20.5, OTP,
PPP1R1C, ECI1, EEF1E1-BLOC1S5, NUTF2P6, ZNF404, RP11-1016B18.1, IYD, RCAN2, RPL39L, RP11-252O18.3, AC000081.2, HNRNPCL1, CTSLP2, TLCD4-RWDD3, AP003068.18, SIRPB2, RPS27AP3, SLC12A1, ANKRD30BP1, MTHFD1L, GSPT2, RP11-402K9.1, CFL2, AC016708.2, CFAP418,
ANKRD34C, FER1L5, TBC1D3I, UBE2R2, NLRP14, PLEKHJ1, RFPL3S, HYAL2, RPL7P44, LRRC4B, ZNF969P, UGDH, GGACT, PLCZ1, TUT4, FDPSP3, DNAJC12, NLGN1, ZBTB18, DNAI2, ADAMTS18, PCYT1B, SLC25A42, HUS1B, IGHVII-23-1,
RP11-234N17.1, SSX2, SGCB, HEPHL1, RP11-686D22.7, ADAM22, TNNI3K, NAP1L2, TFAP2B, ECHDC2, CCDC152, ZPBP, PLXND1, LRRC37BP1, AGER, PKDCC, ACTBP11, ZSCAN22, FIP1L1, MTG1, CTB-47B8.1, CDCA7L, TRIM23, EIF3E, STOML2

Transcription factor: POU6F1 (POU class 6 homeobox 1)
